Compound: SJ000293754
Species: Homo sapiens
Database: DGIdb

Targets (8):
- FEN1 (flap structure-specific endonuclease 1): DTC
- GAA (alpha glucosidase): DTC
- GMNN (geminin DNA replication inhibitor): DTC
- IDH1 (isocitrate dehydrogenase (NADP(+)) 1): DTC
- KMT2A (lysine methyltransferase 2A): DTC
- MEN1 (menin 1): DTC
- POLB (DNA polymerase beta): DTC
- RCE1 (Ras converting CAAX endopeptidase 1): DTC
